macrophagelike
Homo sapiens, Harmonizome dataset GeneRIF Biological Term Annotations

Set type: biological term
Association: gene-biological term associations from literature-supported statements describing functions of genes
Measurement: association by literature curation

Genes (22):
- ALOX5 (arachidonate 5-lipoxygenase)
- ANTXR1 (ANTXR cell adhesion molecule 1)
- CCR1 (C-C motif chemokine receptor 1)
- CD14 (CD14 molecule)
- CDKN2A (cyclin dependent kinase inhibitor 2A)
- CRP (C-reactive protein)
- CSF2 (colony stimulating factor 2)
- CXCL8 (C-X-C motif chemokine ligand 8)
- CYP19A1 (cytochrome P450 family 19 subfamily A member 1)
- EFNB2 (ephrin B2)
- EPHB4 (EPH receptor B4)
- ICAM1 (intercellular adhesion molecule 1)
- IL10 (interleukin 10)
- ITGAL (integrin subunit alpha L)
- OPRM1 (opioid receptor mu 1)
- PLP1 (proteolipid protein 1)
- PSMD4 (proteasome 26S subunit ubiquitin receptor, non-ATPase 4)
- SDC1 (syndecan 1)
- STAT3 (signal transducer and activator of transcription 3)
- TLR1 (toll like receptor 1)
- TLR2 (toll like receptor 2)
- TLR7 (toll like receptor 7)
